# hsa-miR-1185-5p

Organism: Homo sapiens
Source: DIANA-TarBase v9

Targets supported by HITS-CLIP (433):
ABCA5, ABCG1, ABHD17B, ABHD2, ABL2, ACLY, ACTR3, ADGRB3, ADGRV1, AGL, AHCTF1, AKAP6, AKR1A1, ALDH2, ALDH3A2, ANK2, ANKRD12, AP1G1, AP5M1, APBB1, ARCN1, ARF1, ARF6, ARHGAP29, ARHGEF6,
ARL4D, ARRDC3, ASH1L, ATF7, ATF7-NPFF, ATL2, ATP6V1B2, ATP8A1, ATP8B1, ATR, ATXN1L, B3GALT1, B3GAT1, B3GAT2, B4GALT4, BCORL1, BLTP3A, BMPR2, BRD8, BRWD3, BTBD8, BTG1, BTRC, C8orf76, CABIN1,
CACNB2, CADM2, CALR, CAMTA1, CCNT2, CCPG1, CCT2, CD44, CDADC1, CDH18, CELF2, CEP170, CEP170B, CHD4, CHD8, CHST15, CIT, CLMP, CNOT1, CNPPD1, COL12A1, COL4A3, COPS2, CPD, CSE1L,
CSMD3, CUL1, DAAM1, DBT, DCAF6, DCUN1D4, DDHD2, DDI2, DDX1, DDX3Y, DENND5B, DENND6A, DHX15, DHX16, DIP2C, DLG1, DMD, DMTF1, DMXL2, DNAAF9, DNAJC1, DNAJC16, DNAJC7, DNM1, DOCK3,
DOCK9, DPH1, DSTN, DTNA, DTNB, DYNC1I1, DYNLL2, EARS2, ECPAS, EDEM3, EEA1, EFHC2, EFNB2, EGR1, EHD3, EIF3L, EIF4A3, ELAPOR1, EMC7, EML4, ENSG00000273734, ENSG00000285130, ENSG00000285238, EPN2, ERBIN,
EXOC5, EXTL1, FBXO31, FBXW2, FECH, FGF13, FMNL3, FMR1, FNDC10, G3BP2, GATA2, GATAD2B, GBE1, GIGYF2, GJA1, GLRX3, GMPR2, GNAI2, GNAZ, GNG12, GPT2, GRIK1, GTPBP10, GTPBP4, GUCY1B1,
GUF1, GYG1, HDHD2, HEG1, HHIP, HIF1AN, HK1, HLF, HMGA2, HMGB2, HNRNPC, HTT, HUWE1, HYOU1, IARS2, IDI1, IFT74, IGF2R, IL1RAPL1, IL6ST, INTS11, IPO9, ITGB8, JAGN1, KANK1,
KANSL1, KBTBD2, KCNC2, KCTD16, KCTD3, KDM5A, KHDC4, KHDRBS3, KIDINS220, KIF20A, KIF21B, KLF9, KLHDC10, KLHDC3, KLHL22, KLHL24, KLHL8, KPNB1, LATS1, LCP1, LIG1, LIMCH1, LMBRD2, LMTK2, LRRC7,
LSR, LTN1, LUC7L3, LZTR1, MACF1, MACROH2A1, MAGED1, MAGEH1, MAGI2, MAN1A2, MAN2A1, MAP3K2, MAP4K4, MAPK9, MARS1, MBD2, MCM3AP, MED12, MED13, MED6, MFAP3L, MGAT5, MGST3, MIA-RAB4B, MLLT6,
MMGT1, MOCOS, MORC3, MPZL1, MRPL42, MRTFB, MSH6, MT-CYB, MTREX, MYCBP2, MYLK, MYO9A, NACA, NCAN, NCKAP1, NCOA1, NCOA2, NCOA3, NCOR1, NEFL, NEGR1, NFIX, NFRKB, NFYB, NISCH,
NNT, NPM1, NR1D2, NRP1, NRXN3, NSD3, NSFL1C, NTNG1, NUDT5, NUP107, OAZ1, OGDH, OGT, OPCML, ORMDL1, OVCA2, OXR1, P3R3URF-PIK3R3, PAK2, PAPPA, PCDH17, PCLO, PDE10A, PDE4DIP, PDPR,
PDZD8, PGAP1, PI4KB, PIK3CA, PIK3R3, PIP4K2B, PKIA, PKP4, PLA2R1, PLCD1, PLPPR4, POLD2, POLR2B, PPP2R2B, PPP2R5D, PPP3CA, PPP4R1, PRKAA1, PRKDC, PRPF39, PRPF4, PRRC2B, PRRC2C, PRRG1, PSEN1,
PSMB7, PTGS2, PTPN13, PTPN18, PTPRK, PURA, PWP1, QSER1, R3HDM1, RAB30, RAB32, RAB3IP, RAB4B, RAB4B-EGLN2, RABEP1, RAD51C, RALGAPA2, RANBP6, RAPGEF2, RASGRF1, RBM27, RBM27-POU4F3, RCC1L, REEP1, RFX3,
RGS2, RGS5, RLIM, RNF139, RPN1, RPN2, RSC1A1, RTTN, SAXO6, SCAI, SCCPDH, SEPHS2, SERPING1, SERPINI1, SH3GL2, SIPA1L1, SIRT1, SKP1, SLC12A2, SLC16A1, SLC17A5, SLC32A1, SLC4A10, SLITRK3, SLK,
SMARCA1, SMARCA2, SMG7, SMYD3, SNCA, SNRNP200, SNRPN, SNTB2, SNURF, SNX1, SORT1, SPEG, SPEN, SPG11, SPRED2, SPRY4, SRSF1, SRSF3, ST6GALNAC3, STAM, STEAP4, STOM, STRAP, STRBP, STRN3,
STXBP5L, SULT1C4, SYNE2, TAB3, TAF5L, TANC1, TANC2, TENT4B, TESPA1, THAP1, TLCD3B, TLK1, TLN2, TMED7, TMEM59, TRAF3IP2, TRIM24, TUBGCP5, TUT4, UBE3A, UBE3B, UBN2, UEVLD, UGT8, UNC119,
UNC13C, UNC79, UNC80, UPF3A, UQCRH, USF3, USP25, USP9Y, UTRN, VAMP7, VCPIP1, VPS13B, VPS13D, WDR11, WDR7, WNK1, WNK3, XPO7, YAP1, YTHDF3, ZBTB33, ZCCHC3, ZFAND6, ZFR, ZFY,
ZFYVE28, ZNF148, ZNF385B, ZNF518B, ZNF638, ZNF704, ZNF711, ZNRF2
